Organism: Sus scrofa
Source: Gene Ontology annotations
Aspect: biological process
Evidence codes: IBA biological aspect of ancestor; IEA electronic annotation; IMP mutant phenotype; ISS sequence or structural similarity

Genes annotated directly (6):
- AHSG (alpha 2-HS glycoprotein): involved in, ISS
- APOA1 (apolipoprotein A1): involved in, ISS
- AZU1 (azurocidin 1): involved in, ISS; IEA
- CD47 (CD47 molecule): involved in, IEA; IBA
- IL15 (interleukin 15): involved in, ISS
- ITGB2 (integrin subunit beta 2): involved in, IMP (occurs in neutrophil) PMID:25453580

Genes annotated directly: involved in, IEA (16):
- RAB27A (RAB27A, member RAS oncogene family)
- LYAR (Ly1 antibody reactive)
- CAMK1D (calcium/calmodulin dependent protein kinase ID)
- IL2RB (interleukin 2 receptor subunit beta)
- CYBA (cytochrome b-245 alpha chain)
- TUB (TUB bipartite transcription factor)
- SOD1 (superoxide dismutase 1)
- CLEC7A (C-type lectin domain containing 7A)
- MERTK (MER proto-oncogene, tyrosine kinase)
- TULP1 (TUB like protein 1)
- LMAN2 (lectin, mannose binding 2)
- TREM2 (triggering receptor expressed on myeloid cells 2)
- PTPRC (protein tyrosine phosphatase receptor type C)
- GAS6 (growth arrest specific 6)
- CALR (calreticulin)
- IL2RG (interleukin 2 receptor subunit gamma)

Genes annotated directly: involved in, IBA (8):
- A0A8W4FCP5
- LOC100736623 (signal-regulatory protein beta-1)
- LOC100739707 (signal-regulatory protein beta-1)
- LOC102161654 (tyrosine-protein phosphatase non-receptor type substrate 1)
- LOC110260307
- MBL1 (mannose binding lectin 1)
- MBL2 (mannose binding lectin 2)
- SFTPD (surfactant protein D)

Further genes annotated to more specific terms (8):
- MYO18A (myosin XVIIIA)
- COLEC10 (collectin subfamily member 10)
- F2RL1 (F2R like trypsin receptor 1)
- C3 (complement C3)
- FCN2 (ficolin 2)
- COLEC11 (collectin subfamily member 11)
- C2 (complement C2)
- STAP1 (signal transducing adaptor family member 1)

GO term: positive regulation of phagocytosis
Any process that activates or increases the frequency, rate or extent of phagocytosis.
Identifier: GO:0050766
Synonyms: up regulation of phagocytosis; up-regulation of phagocytosis; upregulation of phagocytosis
Parent terms: is a positive regulation of endocytosis; is a regulation of phagocytosis
Regulates: positively regulates phagocytosis
Child terms with annotated genes: positive regulation of phagocytosis, engulfment (4); positive regulation of opsonization (5); positive regulation of apoptotic cell clearance (3)
